GO term: mitochondrial RNA metabolic process
Species: Saccharomyces cerevisiae S288C
Database: Gene Ontology annotations
Description: The chemical reactions and pathways involving RNA transcribed from the mitochondrial genome and occurring in the mitochondrion.
Identifier: GO:0000959
Parent terms: is a RNA metabolic process
Child terms with annotated genes: mitochondrial RNA catabolic process (6); mitochondrial RNA processing (24); mitochondrial transcription (5); transcription initiation at mitochondrial promoter (1); transcription elongation by mitochondrial RNA polymerase (1); tRNA aminoacylation for mitochondrial protein translation (13); mitochondrial mRNA processing (7); mitochondrial tRNA processing (12); mitochondrial RNA modification (6)
Aspect: biological process
Evidence codes: IEA electronic annotation

Genes annotated directly (2):
- PET127 (Pet127p): involved in, IEA
- SUV3 (ATP-dependent RNA helicase SUV3): involved in, IEA

Further genes annotated to more specific terms (43):
ALA1, BI3, BI4, CBP1, CBP2, CCM1, DIA4, DIS3, DSS1, GEP5, GRS1, GRS2, HCM1, MAM33, MNE1, MRS1, MSD1, MSE1, MSF1, MSK1, MSR1, MSS1, MSS116, MSS18, MST1,
MSW1, MSY1, MTF1, MTO1, NFS1, PET130, PET54, QRI7, RMD9, RPM2, RPO41, RRG1, RRG8, RSF1, SLM3, SLM5, TRM5, TRZ1
